cell-cell junction assembly (GO:0007043)
Caenorhabditis elegans, WormEnrichr library GO Biological Process GeneRIF

Set type: genes linked to the term through PubMed papers that mention both

Genes (37):
arl-8 atg-9 cdc-42 cdk-1 cdk-5 ceh-28 clec-38 dlg-1 elks-1 erm-1 ess-2 glr-1 glr-2 hmp-1 hmp-2 hmr-1 let-413 lin-2 msp-51 nab-1 rpm-1 rsy-1 sel-10 skr-1 smn-1
syd-1 syd-2 syg-1 syg-2 tba-1 tom-1 unc-10 unc-104 unc-3 unc-50 unc-6 wve-1
